Organism: Drosophila melanogaster
Source: FlyEnrichr library GO Biological Process GeneRIF Predicted zscore
Set type: genes predicted for the term from their co-expression with genes already linked to it

Genes (109):
alpha-Spec Ank2 AP-2alpha app Asx Atx2 bab2 bchs beta-Spec boss brp Bruce bs Ca-alpha1D cac CadN Cadps Calx CanA1 CarT crb csw ct Dab DCTN1-p150
Dhc64C didum DMAP1 dnr1 DopEcR Dscam2 dsx Dys EndoA eys Fife flfl Fur1 futsch GEFmeso GluClalpha hiw hppy htt Ir84a Itpr Khc-73 kst lap Letm1
Lrrk mbl Mhcl Mmp2 Mob2 mon2 Msp300 na NaCP60E Nf1 Nmdar1 nompC norpA oc oxt pan pasha Pi4KIIIalpha Piezo Pkn ps pyd qvr Rbcn-3A Rbp
rg RhoGAP100F rtp rut RyR sca scrib sdt sgg Sh shot Sik2 siz sky sli slo spir Spt5 Srrm1 ssx stum su(Hw) syd Syn Syt1
tay tim trio tutl unc-13 unc79 unc80 Vav Vps13

Set: positive regulation of dendrite development (GO:1900006)
